paranasal sinus disease
Homo sapiens, Rat Genome Database disease ontology annotations

Diseases affecting or involving the PARANASAL SINUSES and generally manifesting as inflammation, abscesses, cysts, or tumors.

Identifier: DOID:1352
Synonyms: disorder of nasal sinus; paranasal sinus diseases
Parent terms: is a nose disease
Child terms with annotated genes: sinusitis (82); Paranasal Sinus Neoplasms (18)
Evidence codes: IDA direct assay

Genes annotated directly (1):
- HBB (hemoglobin subunit beta): IDA PMID:25728620

Further genes annotated to more specific terms (99):
- GLCCI1 (glucocorticoid induced 1)
- STAT3 (signal transducer and activator of transcription 3)
- CSTA (cystatin A)
- TSLP (thymic stromal lymphopoietin)
- PIP (prolactin induced protein)
- MIR19A (microRNA 19a)
- MBL2 (mannose binding lectin 2)
- PRKRA (protein activator of interferon induced protein kinase EIF2AK2)
- PPP1R9B (protein phosphatase 1 regulatory subunit 9B)
- RORA (RAR related orphan receptor A)
- PLAUR (plasminogen activator, urokinase receptor)
- IL6 (interleukin 6)
- CCDC39 (coiled-coil domain 39 molecular ruler complex subunit)
- PRDX6 (peroxiredoxin 6)
- SFTPD (surfactant protein D)
- CYP24A1 (cytochrome P450 family 24 subfamily A member 1)
- IL4 (interleukin 4)
- IGF1 (insulin like growth factor 1)
- AZGP1 (alpha-2-glycoprotein 1, zinc-binding)
- CYP27B1 (cytochrome P450 family 27 subfamily B member 1)
- MET (MET proto-oncogene, receptor tyrosine kinase)
- TLR4 (toll like receptor 4)
- CCL7 (C-C motif chemokine ligand 7)
- TLR7 (toll like receptor 7)
- PCDH1 (protocadherin 1)
- C4A (complement C4A (Chido/Rodgers blood group))
- CXCL5 (C-X-C motif chemokine ligand 5)
- MAML3 (mastermind like transcriptional coactivator 3)
- FAS (Fas cell surface death receptor)
- SPINK5 (serine peptidase inhibitor Kazal type 5)
- ANXA2 (annexin A2)
- CDHR3 (cadherin related family member 3)
- CFTR (CF transmembrane conductance regulator)
- PTGS2 (prostaglandin-endoperoxide synthase 2)
- DKC1 (dyskerin pseudouridine synthase 1)
- IL17F (interleukin 17F)
- TLR5 (toll like receptor 5)
- CD274 (CD274 molecule)
- IL5 (interleukin 5)
- IL10 (interleukin 10)
- CFLAR (CASP8 and FADD like apoptosis regulator)
- CDKN1A (cyclin dependent kinase inhibitor 1A)
- IL22 (interleukin 22)
- TP53 (tumor protein p53)
- SOX2 (SRY-box transcription factor 2)
- ALOX5 (arachidonate 5-lipoxygenase)
- IL1RN (interleukin 1 receptor antagonist)
- SCNN1G (sodium channel epithelial 1 subunit gamma)
- HLA-DQB1 (major histocompatibility complex, class II, DQ beta 1)
- CLU (clusterin)
- DNAH1 (dynein axonemal heavy chain 1)
- SCGB3A2 (secretoglobin family 3A member 2)
- MIR614 (microRNA 614)
- PLAU (plasminogen activator, urokinase)
- ANXA1 (annexin A1)
- TLR6 (toll like receptor 6)
- CD8A (CD8 subunit alpha)
- IRAK4 (interleukin 1 receptor associated kinase 4)
- MUC5B (mucin 5B, oligomeric mucus/gel-forming)
- MUC5AC (mucin 5AC, oligomeric mucus/gel-forming)
- OXR1 (oxidation resistance 1)
- TNF (tumor necrosis factor)
- IL13 (interleukin 13)
- IL1B (interleukin 1 beta)
- TLR3 (toll like receptor 3)
- IL21 (interleukin 21)
- CRLF2 (cytokine receptor like factor 2)
- PRNP (prion protein (Kanno blood group))
- CCL20 (C-C motif chemokine ligand 20)
- GPX3 (glutathione peroxidase 3)
- IL22RA1 (interleukin 22 receptor subunit alpha 1)
- LTC4S (leukotriene C4 synthase)
- TLR8 (toll like receptor 8)
- MMP9 (matrix metallopeptidase 9)
- SMARCB1 (SWI/SNF related BAF chromatin remodeling complex subunit B1)
- IL2 (interleukin 2)
- LTA (lymphotoxin alpha)
- CFB (complement factor B)
- GSDMB (gasdermin B)
- TLR2 (toll like receptor 2)
- PRG2 (proteoglycan 2, pro eosinophil major basic protein)
- C3 (complement C3)
- PTGDS (prostaglandin D2 synthase)
- PRDM1 (PR/SET domain 1)
- PTGDR2 (prostaglandin D2 receptor 2)
- SFTPA1 (surfactant protein A1)
- STAT5B (signal transducer and activator of transcription 5B)
- CCL4 (C-C motif chemokine ligand 4)
- IL33R (interleukin 33 receptor)
- SERPINE1 (serpin family E member 1)
- JAK3 (Janus kinase 3)
- HGF (hepatocyte growth factor)
- IL17A (interleukin 17A)
- TLR9 (toll like receptor 9)
- CHIA (chitinase acidic)
- NR3C1 (nuclear receptor subfamily 3 group C member 1)
- PDGFB (platelet derived growth factor subunit B)
- ABCB1 (ATP binding cassette subfamily B member 1)
- PAX3 (paired box 3)
